# NSP1

Organism: Saccharomyces cerevisiae
Source: YeastEnrichr library PPI Hubs BioGRID 2018
Set type: interaction partners of the named gene

Genes (79):
- ARE1 (sterol acyltransferase)
- ARX1 (putative hydrolase)
- ASM4 (FG-nucleoporin ASM4)
- BUL2 (ubiquitin-ubiquitin ligase BUL2)
- CCT6 (chaperonin-containing T-complex subunit CCT6)
- CLB2 (B-type cyclin CLB2)
- CRM1 (exportin CRM1)
- DHH1 (DExD/H-box ATP-dependent RNA helicase DHH1)
- DYN2 (dynein light chain)
- ESC1 (Esc1p)
- GAS4 (1,3-beta-glucanosyltransferase)
- GIM4 (tubulin-binding prefolding complex subunit GIM4)
- GLE1 (nucleoporin GLE1)
- GLE2 (RNA export factor GLE2)
- GSP1 (Ran GTPase GSP1)
- HEK2 (Hek2p)
- HOG1 (mitogen-activated protein kinase HOG1)
- HOT1 (Hot1p)
- HRR25 (serine/threonine protein kinase HRR25)
- HSP82 (Hsp90 family chaperone HSP82)
- ISW1 (chromatin-remodeling ATPase ISW1)
- KAP122 (Kap122p)
- KAP123 (karyopherin KAP123)
- KAP95 (karyopherin beta)
- LAS17 (actin-binding protein LAS17)
- LOS1 (Ran GTPase-binding protein LOS1)
- MEX67 (Mex67p)
- MLP1 (Mlp1p)
- MLP2 (Mlp2p)
- MRPL1 (mitochondrial 54S ribosomal protein uL1m MRPL1)
- MRPL15 (mitochondrial 54S ribosomal protein mL57 MRPL15)
- MRPL24 (mitochondrial 54S ribosomal protein bL28m MRPL24)
- MRPL3 (mitochondrial 54S ribosomal protein mL44 MRPL3)
- MRPL35 (mitochondrial 54S ribosomal protein mL38 MRPL35)
- MRPL8 (mitochondrial 54S ribosomal protein bL17m MRPL8)
- MTR2 (Mtr2p)
- NAB2 (mRNA-binding protein NAB2)
- NDC1 (Ndc1p)
- NIC96 (linker nucleoporin NIC96)
- NSP1 (FG-nucleoporin NSP1)
- NTF2 (Ran GTPase-binding protein NTF2)
- NUP1 (FG-nucleoporin NUP1)
- NUP100 (FG-nucleoporin NUP100)
- NUP116 (FG-nucleoporin NUP116)
- NUP133 (Nup133p)
- NUP159 (FG-nucleoporin NUP159)
- NUP192 (Nup192p)
- NUP2 (nucleoporin NUP2)
- NUP42 (FG-nucleoporin NUP42)
- NUP49 (FG-nucleoporin NUP49)
- NUP53 (FG-nucleoporin NUP53)
- NUP57 (FG-nucleoporin NUP57)
- NUP60 (FG-nucleoporin NUP60)
- NUP82 (linker nucleoporin NUP82)
- NUP84 (Nup84p)
- Nutf2
- NXF1
- PAC10 (tubulin-binding prefolding complex subunit PAC10)
- POM152 (Pom152p)
- POM34 (Pom34p)
- PSE1 (importin PSE1)
- PTC7 (type 2C protein phosphatase PTC7)
- PUF2 (Puf2p)
- RPC82 (DNA-directed RNA polymerase III subunit C82)
- RPF2 (rRNA-binding ribosome biosynthesis protein RPF2)
- RPT5 (proteasome regulatory particle base subunit RPT5)
- RRP12 (mRNA-binding protein RRP12)
- SAC3 (Sac3p)
- SAM50 (SAM complex subunit SAM50)
- SEH1 (Seh1p)
- SMT3 (SUMO family protein SMT3)
- SSA1 (Hsp70 family ATPase SSA1)
- SSA2 (Hsp70 family chaperone SSA2)
- SXM1 (Sxm1p)
- TEX11
- UBP8 (ubiquitin-specific protease UBP8)
- URB1 (Urb1p)
- YCK1 (serine/threonine protein kinase YCK1)
- YML6 (mitochondrial 54S ribosomal protein uL4m YML6)
